Structure: MSaaaaa
Species: Caenorhabditis elegans
Database: WormBase anatomy annotations
Description: embryonic cell
Identifier: WBbt:0006078
Parent terms: is a embryonic cell

Genes expressed here (5):
- pha-4 (Defective pharyngeal development protein 4): WBPaper00040986; WBPaper00031983
- elt-6 (Transcription factor elt-6): WBPaper00040986; WBPaper00004833
- egl-18 (Putative transcription factor egl-18): WBPaper00004833
- med-1 (GATA-type domain-containing protein): WBPaper00004636
- hlh-2 (Helix-loop-helix protein hlh-2): WBPaper00002826

Genes expressed here: WBPaper00040986 (17):
ceh-16, ceh-21, ceh-41, dhhc-10, die-1, dpl-1, eef-1A.1, fkh-4, glp-1, lin-26, myrf-2, nhr-49, R144.3, saeg-2, sdz-28, sup-37, zip-8
